Organism: Homo sapiens
Source: Human Phenotype Ontology gene annotations

Genes with this phenotype in their diseases (4):
- COL2A1 (collagen type II alpha 1 chain): Dysspondyloenchondromatosis (ORPHA:85198, frequent)
- FLNA (filamin A): Melnick-Needles syndrome (ORPHA:2484, frequent)
- HSPG2 (heparan sulfate proteoglycan 2): Silverman-Handmaker type dyssegmental dysplasia (OMIM:224410, 2/2); Dyssegmental dysplasia, Silverman-Handmaker type (ORPHA:1865, frequent)
- TRPV4 (transient receptor potential cation channel subfamily V member 4): metatropic dysplasia (OMIM:156530)

Phenotype: Anisospondyly
Abnormally increased variability of the size of the vertebral bodies.
Identifier: HP:0002879
Parent terms: is a Abnormal vertebral body morphology
